response to insulin
Homo sapiens, Harmonizome dataset GO Biological Process Annotations 2015

Any process that results in a change in state or activity of a cell or an organism (in terms of movement, secretion, enzyme production, gene expression, etc.) as a result of an insulin stimulus. Insulin is a polypeptide hormone produced by the islets of Langerhans of the pancreas in mammals, and by the homologous organs of other organisms. (Gene Ontology, GO_0032868)

Link: http://amigo.geneontology.org/amigo/term/GO:0032868
Set type: biological process

Genes (123):
YWHAG, MC4R, TRIB3, TBC1D4, CPEB2, HSD11B2, RHOQ, RAB8B, UCP2, STAT1, ADM, SCAP, PKLR, GCK, NPPA, SESN3, OTC, AGRP, ACSL6, APRT, SORBS1, CCL2, GAL, PTPRN, INPPL1,
KAT2B, PIK3R1, AANAT, SLC9A1, RAB13, INPP5K, PAX6, PDPK1, HDAC5, GCNT1, FER, RAB10, PRLH, SLC27A1, EGR1, PLN, DENND4C, UBE2B, AKT1, MAX, PAK1, CRY1, UPRT, GHRHR, PIK3R2,
PLA2G1B, MYO5A, UCP3, SRC, TLR2, PRKCI, GSK3A, PCSK9, APOE, SLC25A33, EPM2AIP1, LPIN1, STXBP3, HDAC9, PPARA, PDE3B, BDH1, INSIG2, CAPN10, SORT1, SIRT1, RAB8A, RAB31, PCK1, APOBEC1,
SLC2A4, HADHA, CPEB1, STAR, GALP, FABP3, IL10, RELA, AKT2, TSC1, SESN2, VGF, INSR, PPARG, SELENOS, FOXO1, PPAT, PFKFB1, GFPT1, WDTC1, EGR2, HADH, RAB12, GPLD1, ENPP1,
USF1, IL6, INHBB, ACVR1C, IRS1, GHSR, ADIPOQ, XBP1, TNFSF10, RBP4, GGH, GOT1, OGT, PRKDC, IRS2, RETN, VAMP2, CITED1, PDGFB, LYN, LEP, PARP1, C2CD5
